3-hydroxybutyryl-CoA dehydrogenase activity
Pseudomonas aeruginosa PAO1, Gene Ontology annotations

Catalysis of the reaction: (S)-3-hydroxybutanoyl-CoA + NADP+ = 3-acetoacetyl-CoA + NADPH + H+.

Identifier: GO:0008691
Parent terms: is a oxidoreductase activity, acting on the CH-OH group of donors, NAD or NADP as acceptor
Aspect: molecular function
Evidence codes: IBA biological aspect of ancestor

Genes annotated directly (2):
- PA1628 (3-hydroxyacyl-CoA dehydrogenase): enables, IBA
- PA3590 (3-hydroxyacyl-CoA dehydrogenase): enables, IBA
